Organism: Homo sapiens
Source: ChEA3 tissue library, heart
Content: genes co-expressed with the factor in samples of this tissue

Co-expressed genes (300):
TMEM116, SCAPER, FEM1C, KIAA0232, SFMBT2, ZNF680, GPR155, ABCC9, CEP85L, ZNF791, ZNF844, PTPDC1, TRAF6, NAPG, CPEB3, GFM1, FRY, PTPRM, AKAP6, ABCA5, NHLRC2, APOOL, ALDH6A1, SAMD4A, SLC33A1,
PPARGC1B, FBXW7, UBR3, PDE4D, SOX6, PPARGC1A, MTUS1, FBXL17, ASB11, CPEB4, SECISBP2L, VWA8, ZNF333, SOS2, PTGR3, DPF3, PAG1, TEC, ESRRG, TENT5A, HIPK3, CNOT4, AAK1, ZYG11B, CRPPA,
SGCD, ACSS3, KRABD2, ATXN7, THAP5, NUDT13, N4BP2L2, FBXO3, GSAP, ZMYM6, ASH1L, NUDT12, SAR1B, RBL2, UBA5, KIF1B, TCP11L2, TRPM7, BKGD, MYSM1, DPH6, MTR, PPFIBP1, RICTOR, ZNF780B,
COQ10B, REL, NDUFAF5, TARS3, NLRC3, SLC16A7, PTGR2, CDH19, ZNF570, MTMR10, BRAF, TSTD2, FAM76A, CASP10, MFN1, ABLIM1, UBR2, CBLB, PLCL1, ZNF493, DPP8, MSI2, ICA1L, COA1, PRKAA2,
PPARA, VPS8, NNT, LRRC2, VPS13D, TUBE1, OPA1, ITCH, LNPEP, PLD1, LYSMD3, ASXL2, ENPP4, NR3C2, WNK1, DYRK1A, ZNF540, MTHFR, NDUFS1, ZC3H12C, USP38, STRN3, MPP7, KIF21A, ZNF684,
SFMBT1, PDE1C, NFIA, FASTKD2, VN1R1, TMEM67, EPM2A, LYRM7, RNF19A, AC013461.1, WDFY2, ZZEF1, PNPLA8, USP13, INSR, THSD4, ZNF106, MTPAP, FNIP1, TBC1D8, CCSER2, PLEKHA3, ANK2, ELF1, ORC4,
WDR37, IFIH1, MORC3, EP400P1, TBC1D4, MINDY2, HOMER1, ARMC8, PPP2R3A, SAMD8, CA13, FILIP1, MITF, HERC3, TDRD3, GIGYF2, PTCD2, ZMAT1, ZBTB18, CLK4, CCDC186, DNAAF9, RASGRP3, ARHGEF12, HIPK2,
PDE3A, KALRN, GOLGA8N, APPL1, CLCN4, ARFGEF2, NUDT19, FGD4, PPP2R5C, DNHD1, ZNF41, NAPEPLD, ZNF248, DENND1B, BIRC3, NLRC4, NIBAN1, GARRE1, DPY19L2P1, KATNAL1, WWP1, PPM1K, GOLGA4, AFG1L, AGO4,
KPNA4, RBFOX1, RNF150, PRKN, PAIP2B, UBE4A, PCYT1A, RNF180, FBXL3, PRXL2C, TSNAX, LONRF2, PSME4, MTMR9, DDHD2, PDE7A, TM2D1, DMD, GFOD1, CDIN1, RIC8B, OTUD4, SPG11, NSUN4, IL10,
CHRM2, BRD10, AFF1, DOP1A, MIDEAS, KMT2E, AGTPBP1, ECPAS, IBTK, FHIT, KTN1, PCGF5, TAF8, NCOA2, TMEM245, FGL2, IBA57, MARCHF6, NMD3, NAA30, ARMC2, OGA, GTPBP10, CUL4A, PDZD2,
ZBTB25, COG5, GCLC, CIPC, PDE12, EFHC2, TRAK2, ATP8B4, RYR2, PDLIM5, TENT2, SVIL, NUDT16L2P, MYLK3, ABCD3, PDE8A, TTC19, RASAL2, USP46, CD47, TNRC6A, ACACB, PDSS2, TMEM170B, MAP4K3,
RP11-80H18.3, TMEM38B, KLHL31, AK3P3, ZNF394, USP45, PCBD2, NEBL, HELQ, STOX2, PTPN20, GK5, ALS2, ABCA8, YOD1, PGR, KBTBD12, AR, RAPGEF2, ARHGEF7, FAM241A, LDLRAD4, SMARCA2, PRKAR1A, TMX4

Transcription factor: ZBTB43 (zinc finger and BTB domain containing 43)
